Organism: Saccharomyces cerevisiae S288C
Source: Gene Ontology annotations
Aspect: biological process
Evidence codes: IEA electronic annotation; IGI genetic interaction

Genes annotated directly (2):
- CIT1: involved in, IGI with CIT2 PMID:12913175; IGI with CIT3 PMID:12913175; IEA
- CIT2: involved in, IGI with CIT1 PMID:12913175; IGI with CIT3 PMID:12913175; IEA

GO term: citrate metabolic process
The chemical reactions and pathways involving citrate, 2-hydroxy-1,2,3-propanetricarboxylate. Citrate is widely distributed in nature and is an important intermediate in the TCA cycle and the glyoxylate cycle.
Identifier: GO:0006101
Synonyms: citrate metabolism
Parent terms: is a tricarboxylic acid metabolic process
